mmu-miR-138-5p
Mus musculus, DIANA-TarBase v9

Targets supported by HITS-CLIP (246):
Rapgef2, Washc4, Emsy, Rtn4, Pak5, R3hdm2, Zzef1, Ryr2, Gabarap, Dock9, Fhip2b, Grb10, Scrn1, Gm37240, Lypla1, Ncor1, Atp1b1, Ubxn4, Cnot6l, Reln, Gucy1a2, Tmod2, Lrp1, Syvn1, Ccng1,
Rcn2, Birc6, Rogdi, Otud4, Uqcc2, Myo9a, Fermt2, Tubb5, Rimklb, Kmt2a, Zfp207, Ptprf, Nup153, Dclk1, Tubb4a, Rad1, Tm9sf3, Slc16a1, Pcm1, Prkacb, Glce, Epb41l1, Gabra1, Bmpr2, Mrps23,
Yy1, Marcks, Qki, Sv2b, Sptbn1, Ppp3cb, Gnai2, Ttyh1, Ank3, Dot1l, Ahcyl2, Cnksr2, Nectin1, Phf21a, Ift38, Slc25a11, Raver2, Lbr, Septin7, Mib1, Lig3, Lrrn2, Birc2, Acvr1b, Grm5,
Apc, Rtn1, Washc3, Arhgap35, Mgst3, Herpud2, Crmp1, Thrb, mt-Cytb, Snph, Tjp1, Gjd2, Hipk3, Braf, Nfe2l1, Syt11, Serpinb2, Smap1, Ptn, Macf1, Strn4, Qser1, Lhfpl3, Astn1, Pcsk2,
Agps, Gtf3c6, Champ1, Atp8a1, Map1b, Pcnx1, Ankfy1, Rad23b, Rabgap1, Lrrc8a, Uqcrc2, Hlf, Sh3glb1, Adcy1, Gpd2, Ppm1l, Map7d2, Slc17a7, E130308A19Rik, Srrm2, Kif1b, Cyp51, Sparcl1, Ptprz1, Wnk1,
Cacna2d3, Snap91, Nsg2, mt-Co1, Lman1, Dock8, Syn1, Rac1, Hcn1, Zfp800, Zic3, Ezh2, Abi2, Abr, Ildr2, Faf2, Nav3, Trpv2, Smg5, Nrxn1, Arhgap21, Plxnb2, Nfia, Skp2, Twsg1,
Atp2b1, Zfr2, Setbp1, Adam10, Ogt, Relch, D430041D05Rik, Slc4a10, Slc36a1, Zyg11b, Btbd3, Celf4, Ccn3, Zfp281, Gabra4, Gria1, Sphkap, Aagab, Napb, Daam1, Gnas, Oxct1, Fbxw7, Cd81, Fam171b,
Map2, Ddx5, Ntm, Atp2a2, Chd7, Herc2, Ptprg, Caprin1, Dock4, Gnaz, Sema6d, Dcaf7, Jph1, mt-Nd2, En2, Aftph, Psd2, Ctnnb1, Babam2, Pdia3, mt-Nd1, Gdi1, Cntn2, Ntrk2, Laptm4a,
Baz2a, Shoc2, Hectd1, Pum1, Dvl2, Stox2, Fam171a1, Lrrtm4, Scn1b, Sacs, Dcaf10, Iglon5, Rab5a, Ank2, Nrep, Trim2, Ndst3, Bod1l, Nptx1, Psen1, Atn1, Jarid2, Insr, Abcg2, Bcas2,
Nfib, Grin2b, Samd12, Spag9, Hif1a, Flrt2, Hic1, Ccdc126, Dnajc7, Nisch, Xpr1, Gpm6a, Olfm1, Vps35, Lzts3, B630019K06Rik, Jmjd1c, Selenof, Snap25, Atp1a2, Glud1
